Organism: Homo sapiens
Source: ChEA3, ARCHS4 co-expression library
Content: the 300 genes whose expression follows the factor's most closely across public RNA-seq samples

Co-expressed genes (300):
CITED2, RALGAPB, GPR132, ICOS, TNFAIP3, BTG1, CD6, NCBP2AS2, FYN, B2M, TSC22D3, GP6, RORA, CD5, IL21R, SH2D2A, GTF2B, LAT, ACRBP, KCNA3, PITPNC1, GRAP2, RASA3, CD28, TGFB1,
PCED1B, RASSF5, KDM6B, PTCRA, CD247, TRAF1, ADGRG5, AQP10, TMEM40, KMT2E, ITK, CD7, CD226, ARHGAP45, P2RY10, DOK2, LEPROTL1, MAX, GP9, CCR4, TNFRSF25, CD3E, CDKN2D, RELB, TRAC,
JUNB, ITGA2B, CYTIP, ZAP70, TNFSF14, SYTL3, SEMA4D, RNF166, RHOF, SARAF, HLA-E, ACAP1, SCGB1C2, PPP1R2P1, PTP4A2P2, MMD, MED26, RHOH, TSPAN33, SCGB1C1, CRIP1, NT5M, EIF1, RGCC, WIPF1,
RGS10, IL7R, PIK3IP1, CDC42SE2, GNG5P5, DDX11L2, CXCR2P1, DDX11L9, TCF7, CABP5, VPS37B, LDLRAP1, TUBB1, LY6G6F, STK17A, BATF, ARL4C, UBOX5, NT5C3A, STK17B, RASAL3, BEND2, TRBC2, CYTH1, SELP,
MARCHF2, ZC3H12D, NFKB2, FERMT3, HLA-H, ADGRE5, TREML1, CCND3, ORAI1, CXCR3, GP1BA, FLT3LG, RABAC1, NAT8B, S1PR1, ZC3H12A, P2RY8, DAPP1, TUBA8, TRBV7-8, SPOCK2, RASGRP2, IL2RG, KIF2A, TUBA4A,
PRKCH, TMC8, ARID5A, TMEM140, FRMD4B, GMIP, UBALD2, GP1BB, IL16, MAGEA7P, JAK3, ELOVL7, FAM110A, ARHGEF1, SNN, RUFY1, PTGIR, CFAP161, UBXN11, BICDL1, ALOX12, PTPN18, CLEC1B, CD3D, TRAV16,
R3HDM4, EMP3, ENKUR, TBXA2R, PPBPP2, CASP8, LCP2, NLRC3, SLA2, DUSP2, NCK2, PLEKHO1, IKBKG, CXCR4, TUBBP8, DDX11L10, GPR55, CORO7, STAT5A, FNBP1, CARD19, SMIM5, RGS18, DAZAP2, CCDC88C,
MAP3K7CL, SH2D1A, TRAT1, STK4, CAVIN2, PASK, COQ4, CMTM5, CLEC2D, CENPT, CD96, H2AC6, ARRDC2, MFSD2B, FGD3, CTLA4, LIMD2, TSPYL2, METTL21EP, AKNA, WHAMMP2, LCK, TAGAP, GSTA6P, PRKAR2B,
SMOX, MOB2, GPSM3, FBRS, YPEL5, RPL21P40, TBC1D10C, MFAP3L, RRM2P3, LIMS1, BIRC3, TMEM91, DENND1C, DTX3L, MIR1199, SEPTIN1, CRLF3, PXT1, PCGF5, LPAR2, TRIM58, ITGB3, WHAMM, OXNAD1, NLRC5,
CNST, CARMIL2, CCDC92, CDC14A, SRSF7, FUT2BP, CETP, PIM3, PHF5AP1, MAP4K2, CD69, TAGLN2, PGGHG, FCHO1, BIN2, FXYD5, OR2W3, RPL23AP18, CRTC2, CARD11, SIAH2, HACD4, PBXIP1, PTGS1, PVRIG,
PF4V1, THEM5, MYO1G, TRIM40, PLK3, GPR183, RGS6, EVL, TRBC1, SERPINA13P, SH3BGRL3, PRR7, WHRN, FTH1P3, GGTA1P, RAB8B, CCL5, BCL11B, TSPAN14, IRF1, TRBV19, MCUR1, ARPC1B, LIME1, SAMSN1,
PTPRC, KLF2, FDXACB1, ESAM, GFI1B, EHD1, LGALS12, TRBV7-5, FYB1, AGBL5, CD2, DEF6, NFATC1, CDK10, HEXIM2, ZNF185, NR4A2, DDX11L16, AQP7P3, DDX11L1, LITAF, PPBP, PF4, TRABD, SLC44A2

Transcription factor: PBX4 (PBX homeobox 4)
